Disease: homocystinuria
Species: Caenorhabditis elegans
Database: Alliance of Genome Resources disease annotations
Description: An amino acid metabolic disorder that involves an accumulation of homocysteine in the serum and an increased excretion of homocysteine in the urine.
Identifier: DOID:9263
Synonyms: CBS Deficiencies; CBS Deficiency; CBS-RELATED CONDITION; CLASSIC HOMOCYSTINURIA; Cystathionine Beta Synthase Deficiency; Cystathionine beta Synthase Deficiency Disease
Parent terms: is a connective tissue disease; is a Metabolic Brain Diseases, Inborn; is a amino acid metabolic disorder; is a hyperhomocysteinemia
Child terms with annotated genes: Methylmalonic Aciduria and Homocystinuria (5); Homocystinuria-Megaloblastic Anemia (1)
Evidence codes: IEA electronic annotation

Associated genes (7):
- cbs-1 (Cystathionine beta-synthase cbs-1): implicated via orthology, IEA based on CBS (Hsa), CYS4 (Sce), Cbs (Dme), Cbs (Mmu)
- cbs-2 (Putative cystathionine beta-synthase cbs-2): implicated via orthology, IEA based on CBS (Hsa), CYS4 (Sce), Cbs (Dme), Cbs (Mmu)
- cth-1 (cystathionine gamma-lyase): implicated via orthology, IEA based on Cth (Dme)
- cth-2 (Putative cystathionine gamma-lyase 2): implicated via orthology, IEA based on Cth (Dme)
- mmad-1 (Methylmalonic aciduria and homocystinuria type D homolog, mitochondrial): implicated via orthology, IEA based on MMADHC (Hsa)
- mthf-1 (putative methylenetetrahydrofolate reductase (NADPH)): implicated via orthology, IEA based on MTHFR (Hsa)
- mtrr-1 (Methionine synthase reductase): implicated via orthology, IEA based on MTRR (Hsa)

Further genes annotated to more specific terms (4):
- cblc-1 (MMACHC-like protein)
- hcf-1 (Host cell factor homolog hcf-1)
- metr-1 (putative methionine synthase)
- prdx-2 (Peroxiredoxin prdx-2)
